Pax3
Mus musculus, miEAA, miRTarBase mature

microRNAs (8):
- mmu-miR-1a-3p
- mmu-miR-128-3p
- mmu-miR-206-3p
- mmu-miR-568
- mmu-miR-342-3p
- mmu-miR-216b-5p
- mmu-miR-694
- mmu-miR-377-3p
